Transcription factor: ZNF430 (zinc finger protein 430)
Species: Homo sapiens
Database: ChEA3 tissue library, other lower GI
Content: genes co-expressed with the factor in samples of this tissue

Co-expressed genes (300):
BDP1, USP8, ZNF431, HELB, SENP7, ARID4B, CCDC90B, GPATCH2, ZNF844, ODF2L, DNAJC24, NEMF, AFG2A, AGO3, ZNF506, TRIM13, CCDC122, MPV17L, ALG11, ATXN3, SRSF12, MDM4, MYLK3, EFCAB6, ZNF268,
SPICE1, ANKRD12, ZNF234, ZNF100, MCF2L2, ZNF429, KLRD1, SCLT1, ZNF26, EXOSC6, BBIP1, ETFBKMT, ANKRD26, ZBTB25, ZNF714, PCDHA10, ZNF793, GPALPP1, ZNF681, HSPA4L, HOOK3, TSGA10, ZNF791, ZNF471, ZNF426,
ZNF347, CCDC30, ZNF559, RSBN1L, FRA10AC1, TYW5, LLPH, RBM39, RSF1, DNAL1, EPC1, ZNF546, ZNF562, STAU2, TOGARAM2, TAF1D, CEP295, FAM221A, RNPC3, FBXO22, NAA15, RPP14, SCAF11, ZNF595, FAM228B,
ZNF829, CEP83, CEP76, MTA3, PHIP, ZNF675, TBC1D32, EXOC1, ATAD5, CCDC7, ANKRD36, CEP290, CEP135, ZFP82, GSTO2, ZNF713, FAM227A, ZNF8, IFT88, DRC8, FZD3, ZNF674, INTS6, EXPH5, HYKK,
ZNF121, ZNF439, PPM1K, AP4S1, SLTM, MIGA1, KIR3DX1, GABPB2, ZNF566, POU5F2, SLFN12L, AK9, KIF3A, ZNF292, FBXL20, SCAI, TRDMT1, MTREX, CENPC, SFXN2, MMS22L, CRPPA, MLANA, FAM9C, ZNF790,
ZNF264, SGK3, PRP4K, BAZ2B, MECOM, MRPL42, GTPBP10, SHPRH, ARL17B, ZNF43, ZNF383, ZNF257, EPPIN, PPP1R9A, GPR155, ZBTB8A, GPR137C, ARID4A, ESCO1, RPAP3, CNTRL, TUBD1, ZNF529, COA7, C6orf163,
ZNF44, ZFP14, CDC5L, ZNF527, THAP5, PIBF1, SDCCAG8, RP11-111M22.2, ACBD7, ZNF493, CSPP1, DBT, RP11-437B10.1, ZFP30, RSBN1, ABRAXAS1, RP11-176H8.1, SPATA6L, TMEM161B, ZNF141, SREK1, B3GALNT2, DZANK1, DCDC1, CCT6A3P,
UTP15, TVP23C, MTO1, PTGR2, ZNF891, ZNF611, XRCC2, AKAP9, ZNHIT6, UEVLD, QTMAN, CEP97, ZNF486, CRYZL1, LYRM7, HNRNPA1P54, PURA, CFAP69, RNF180, COA1, INTU, FBXL2, SGO2, TEX9, MED17,
ZNF568, HTN3, RSPH3, NEK4, FBXW7, NXNL2, RP11-313J2.1, ZDHHC15, TTC7B, LINS1, HERC4, KIAA1958, CCDC171, KIAA0586, SERPINA10, CCDC125, PTPN2, DDX46, ZNF667, CCDC138, PLEKHA3, ESYT3, ZNF665, METTL8, CC2D2A,
LCLAT1, ZNF419, ZNF726, SRFBP1, BOD1L1, XPNPEP3, SPATA17, PGM2L1, SCN1A, PDE12, KRR1, POLK, CTCFL, ZNF737, DPH6, NUBPL, REL, RNF168, ZNF37A, DCLRE1C, UGGT2, PGBD4, ZNF66, DRC9, DCDC2,
ZNF480, IFT81, NOX4, ZNF677, MCPH1, MTRFR, ZNF397, DNAH14, CD200, POLN, ZNF432, TMEM67, CEP57L1, ICA1L, SLC35E3, ZBTB43, KDM5A, SPEF2, IFT56, RP5-1000K24.2, STK33, RSRC2, PACRGL, SMC5, DNAH7,
NUP42, ZNF273, CCDC186, RP11-382A20.3, ANKRD36B, ZNF708, ZNF626, FRMD4B, ZNF451, MTDH, RFC1, SANBR, ZNF826P, KCNV1, TMEM192, YIPF4, OLA1P3, SAG, AHI1, C8orf34, RP11-44F14.1, TM2D1, THAP6, RP11-169L17.3, CCDC144CP
